microRNA set: positive regulation of cell adhesion
Species: Mus musculus
Database: miEAA, miRPathDB GO Biological process mature

microRNAs (8):
- mmu-miR-1960
- mmu-miR-152-3p
- mmu-miR-148b-3p
- mmu-miR-148a-3p
- mmu-miR-201-5p
- mmu-miR-125b-2-3p
- mmu-miR-378a-3p
- mmu-miR-509-5p
